Organism: Homo sapiens
Source: Probes & Drugs

Targets (4):
- JAK1 (Janus kinase 1): covalent; biochemical pActivity 5.85
- JAK2 (Janus kinase 2): covalent
- TYK2 (tyrosine kinase 2): covalent
- JAK3 (Janus kinase 3): inhibitor; covalent; biochemical pActivity 7.11

Compound: PD135258
